Organism: Mus musculus
Source: Rat Genome Database disease ontology annotations
Evidence codes: IAGP association of genotype and phenotype; ISO sequence orthology

Genes annotated directly (1):
- Amelx (amelogenin, X-linked): IAGP from MouseDO; ISO from CTD; ISO from OMIM

Disease: amelogenesis imperfecta type 1E
An amelogenesis imperfecta that has material basis in X-linked dominant mutation in the gene encoding amelogenin (AMELX).
Identifier: DOID:0110058
Synonyms: AI1E; AIH1; AMELOGENESIS IMPERFECTA, HYPOMATURATION TYPE, WITH SNOW-CAPPED TEETH; amelogenesis imperfecta hypomaturationtype with snow-capped teeth; amelogenesis imperfecta, hypoplastic/hypomaturation, X-linked 1; amelogenesis imperfecta, type 1E, with snow-capped teeth
Parent terms: is a X-linked dominant disease; is a amelogenesis imperfecta
